Organism: Saccharomyces cerevisiae S288C
Source: Saccharomyces Genome Database phenotype annotations

Genes whose perturbation gives this phenotype (4):
- NTG1 (bifunctional N-glycosylase/AP lyase NTG1): null, classical genetics, frequency of mutations to canavanine resistance PMID:10207101
- NTG2 (bifunctional N-glycosylase/AP lyase NTG2): null, classical genetics, frequency of mutations to canavanine resistance PMID:10207101
- RAD51 (recombinase RAD51): null, classical genetics, increased levels of ROS exacerbate the mutation rate PMID:27838435
- REV1 (deoxycytidyl transferase): overexpression, classical genetics, 2.9-fold increase in the mutation frequency in oxidatively stressed cells PMID:32005731

Phenotype: mutation frequency: increased (hydrogen peroxide)
Parent terms: is a mutation frequency: increased
